Organism: Canis lupus familiaris
Source: Gene Ontology annotations
Aspect: biological process
Evidence codes: IBA biological aspect of ancestor; IEA electronic annotation; ISS sequence or structural similarity

Genes annotated directly (3):
- AR: involved in, IEA; IBA; ISS
- SCGB2A2 (secretoglobin family 2A member 2): involved in, IBA; IEA
- RWDD1 (RWD domain containing 1): involved in, IBA; IEA

Genes annotated directly: involved in, IEA (7):
DAXX DDX17 DDX5 NKX3-1 TMF1 ZDHHC7 ZMIZ1

GO term: androgen receptor signaling pathway
A nuclear receptor-mediated signaling pathway initiated by an androgen binding to an intracellular receptor of the nuclear receptor protein family, and ending with regulation of a downstream cellular process, e.g. transcription.
Identifier: GO:0030521
Synonyms: androgen receptor signalling pathway; nuclear-receptor-mediated androgen receptor signaling pathway
Parent terms: is a nuclear receptor-mediated steroid hormone signaling pathway
